Organism: Macaca mulatta
Source: Gene Ontology annotations
Aspect: biological process
Evidence codes: ISS sequence or structural similarity

Genes annotated directly (2):
- LYNX1 (Ly6/neurotoxin 1): involved in, ISS
- SLURP2 (secreted LY6/PLAUR domain containing 2): involved in, ISS

Further genes annotated to more specific terms (1):
OPRM1

GO term: regulation of neurotransmitter receptor activity
Any process that modulates the frequency, rate or extent of neurotransmitter receptor activity. Modulation may be via an effect on ligand affinity, or effector function such as ion selectivity or pore opening/closing in ionotropic receptors.
Identifier: GO:0099601
Parent terms: is a regulation of signaling receptor activity
Child terms with annotated genes: regulation of NMDA receptor activity (1)
